# specific language impairment

Organism: Caenorhabditis elegans
Source: Alliance of Genome Resources disease annotations
Evidence codes: IEA electronic annotation

A language disorder characterized by difficulty in language acquisition despite otherwise normal development and in the absence of any obvious explanatory factors.

Associated genes (1):
- nlr-1 (Neurexin like receptor 1): implicated via orthology, IEA based on CNTNAP2 (Hsa)

Identifier: DOID:0060244
Synonyms: specific language disorder; specific language disorders
Parent terms: is a Language Development Disorders
